Organism: Homo sapiens
Source: Harmonizome dataset HMDB Metabolites of Enzymes
Set type: metabolite
Association: protein-metabolite associations by manual literature curation
Measurement: association by literature curation

Genes (34):
APOA1, APOA4, APOA5, APOB, APOC3, APOE, CD36, CEL, CES1, CETP, CPT1A, CPT1B, CPT2, DGAT1, DGAT2, LIPA, LIPC, LIPE, LIPF, LIPG, LPL, MGLL, MOGAT1, MOGAT2, MOGAT3,
MTTP, P4HB, PLB1, PNLIP, PNLIPRP1, PNLIPRP2, PNPLA3, PNPLA4, SLC27A1

Gene list: TG(18:2(9Z,12Z)/18:2(9Z,12Z)/22:2(13Z,16Z))
Link: http://www.hmdb.ca/metabolites/HMDB52626
